Organism: Xenopus tropicalis
Source: Alliance of Genome Resources disease annotations
Evidence codes: IEA electronic annotation

Associated genes (1):
- dmrt2 (doublesex and mab-3 related transcription factor 2): implicated via orthology, IEA based on DMRT2 (Hsa)

Disease: spondylocostal dysostosis 7
A spondylocostal dysostosis characterized by severe rib and vertebral malformations, which may result in lethal respiratory compromise that has material basis in homozygous mutation in the DMRT2 gene on chromosome 9p24.
Identifier: DOID:0061255
Synonyms: SCDO7; SPONDYLOCOSTAL DYSOSTOSIS 7, AUTOSOMAL RECESSIVE
Parent terms: is a Spondylocostal Dysostosis, Autosomal Recessive
